manganese ion homeostasis
Danio rerio, Gene Ontology annotations

Any process involved in the maintenance of an internal steady state of manganese ions within an organism or cell.

Identifier: GO:0055071
Parent terms: is a monoatomic cation homeostasis; is a inorganic ion homeostasis
Aspect: biological process
Evidence codes: IMP mutant phenotype

Genes annotated directly (4):
- atp2c1 (ATPase secretory pathway Ca2+ transporting 1): acts upstream of or within, IMP PMID:28692648
- slc39a11 (solute carrier family 39, member 11): acts upstream of or within, IMP PMID:39114488
- slc39a14 (solute carrier family 39 member 14): acts upstream of or within, IMP PMID:27231142
- slc30a10 (solute carrier family 30 member 10): acts upstream of or within, IMP PMID:28692648
